# MECOM (MDS1 and EVI1 complex locus)

Organism: Homo sapiens
Source: ChEA3 tissue library, brain
Content: genes co-expressed with the factor in samples of this tissue

Co-expressed genes (300):
VN1R65P, NOP16, TMCO6, COG7, PUF60, CACNA2D4, ZNF214, TRAV12-2, CENPI, MTHFD2, HSPE1P7, LAMB4, RP11-709A23.2, ABHD14B, KLRC1, DUX4L28, HDHD5, AC006960.5, POLRMT, CLEC3A, CTD-2583A14.10, RPL12P20, LRRC61, CELA3B, GS1-184P14.2,
PDZD9, DAPP1, RP11-126O22.1, UQCC4, AC104534.3, RBP2, TOMM20P1, ZNF470, DUS2, RNF8, TGM5, TMEM52B, CCNT1, AC004019.10, TCEANC2, HTR3B, ZNF468, RP11-461G12.2, RPS26P15, GOLGA6L17P, RP11-480O10.2, LSM3P5, MTG1, RP1-217P22.2, NEURL3,
SKAP1, CDH17, PHF11, ERN1, FLI1, HRG, RP11-383G6.4, LRRC77P, ACOT4, PKD1L2, PTPN7, CPAP, VNN2, PHB1, POLR2I, PTTG1, RP11-1275J23.3, CA1, C10orf55, RANP3, CCDC102A, TMEM203, RPL3L, HCAR1, DNAI7,
AC073065.3, RPL4P5, CCNE1, FBXW12, CCDC61, HNRNPCP1, NCF1, LST1, RPS26P3, NPAP1, ZNF786, SLC22A20P, RPL31P12, RP11-260N14.1, CEP164, EMX2, RP11-598D12.4, NPM1P10, ABCG5, AL353898.1, HACD4, SPPL2A, TMEM150B, VEPH1, TRPM8,
CSPG4P12, CDH26, GNL3, CTD-3187F8.7, TOGARAM2, ADAM3A, COX7A2, NLRP3, TRIOBP, EMCN, REEP4, CTD-2515H24.1, CENPL, TRIM33, TMPRSS7, TRIM58, FFAR1, RINL, ZC3H11D, RP11-277P12.6, HSP90AB7P, MRAP2, RP11-1277A3.2, A2ML1, BSND,
RP11-166B2.1, ASB8, DGKE, LRRC74B, FBXO5, SLC29A4, ANKRD62, DOCK8, TMEM184A, BCORL1, CCDC141, ZNF554, SSX6P, CASP14, RP11-69L16.5, CTD-2651B20.5, CH17-260O16.1, STPG1, KLRD1, SLIT2, POU6F2, ABO, SIX3, NEIL3, TBX5,
FER1L5, CASP10, ZNF618, ITGA10, AC073657.1, AICDA, TACC3, ZMAT2, GAPDHP50, UBTFL11, CRK, INO80C, RP11-310N16.1, FKBP14, MLKL, SYNE3, GSDMA, NHEJ1, SLC36A3, ACAP1, RP11-411B10.4, CYP2B7P, CKS2, AP1S3, IYD,
SSX2, GOLGA6L6, EIF3I, SCUBE3, PCMTD1P2, MTND1P10, FCER2, SMAGP, CPAMD8, KCNE1, KLK11, RP11-480I12.9, SLC44A5, ACKR1, LZTFL1, RP11-74B21.1, FRG1HP, ZFP69, SNRPGP11, GRAMD4P3, SNRPFP3, RAB6C, ZFP91, AL139333.1, SPDYE9,
AGO3, PRDM5, FAM161B, PDK1, APOL1, CCL28, WDR73, ABCB6, FAM50A, DYNC1LI2, CYP4F3, SPC25, BBOF1, PRELID3A, TIGD1, CDC27, WFDC1, IFTAP, RP1-34L19.1, PDGFD, IQCN, ADGRF1, HIGD1AP3, TRIM31, NRDE2,
PDE4C, GPX7, ZNF26, ANKRD36, HPSE, EPHA7, FNDC8, WTIP, CCDC125, ZNF577, ZNF208, SKIL, TOP3B, MX2, TLR10, NEDD8, PSPC1, KCNK6, SERTAD2, PARP15, RP11-283C24.2, CIROZ, LDLRAD1, SFTPB, SUDS3P1,
XPNPEP3, SNX29P2, SPIB, TCERG1L, DDAH2, HSP90AA4P, MC2R, MBL1P, ICAM2, ZC3H4, CHD4, RSPO1, CNKSR3, NCMAP, DHRS2, SMIM22, CABP4, RERE, TRIM72, BCAS4, MIGA1, XKR9, HELZ, RP11-333E13.4, BCL7C,
CTC-359D24.3, SLC17A1, GOLGA2P5, RP11-6B6.3, AC013444.1, MR1, RP11-302F12.4, ADGRD2, NUAK2, SLC6A14, ARID2, THEM4, RPRD2, HSP90AB1, ZNF793, LRRC2, CD300E, FRG2IP, CCDC30, PRPF38AP2, HELB, EFCAB12, OR5H3P, TSPAN10, CEP112
